decreased pulmonary respiratory rate
Rattus norvegicus, Rat Genome Database, Mammalian Phenotype annotations

fewer than the normal number of breaths per minute

Identifier: MP:0005574
Synonyms: bradypnea; decreased BF; decreased breathing frequency; decreased pulmonary ventilation rate; decreased respiration rate; decreased respiratory rate
Parent terms: is a abnormal pulmonary respiratory rate

Genes whose perturbation gives this phenotype (1):
- Mecp2 (methyl CpG binding protein 2): PMID:27329765
